Organism: Xenopus laevis
Source: Alliance of Genome Resources disease annotations
Evidence codes: IEA electronic annotation

Associated genes (2):
- mcoln1.L (mucolipin TRP cation channel 1 L homeolog): implicated via orthology, IEA based on MCOLN1 (Hsa)
- mcoln1.S (mucolipin TRP cation channel 1 S homeolog): implicated via orthology, IEA based on MCOLN1 (Hsa)

Disease: mucolipidosis type IV
A mucolipidosis that is characterized by delayed development and vision impairment that worsens over time.
Identifier: DOID:0080490
Synonyms: ML4; ML IV; Mucolipidosis IV; mucolipidosis type 4; type IV mucolipidoses
Parent terms: is a mucolipidosis
